# nup88

Organism: Homo sapiens
Source: Harmonizome dataset GeneRIF Biological Term Annotations
Set type: biological term
Association: gene-biological term associations from literature-supported statements describing functions of genes
Measurement: association by literature curation

nucleoporin 88kDa. The nuclear pore complex is a massive structure that extends across the nuclear envelope, forming a gateway that regulates the flow of macromolecules between the nucleus and the cytoplasm. Nucleoporins, a family of 50 to 100 proteins, are the main components of the nuclear pore complex in eukaryotic cells. The protein encoded by this gene belongs to the nucleoporin family and is associated with the oncogenic nucleoporin CAN/Nup214 in a dynamic subcomplex. This protein is also overexpressed in a large number of malignant neoplasms and precancerous dysplasias. [provided by RefSeq, Jul 2008] (NCBI Entrez Gene Database, 4927)

Genes (8):
- KPNA2 (karyopherin subunit alpha 2)
- LMNA (lamin A/C)
- NFAT5 (nuclear factor of activated T cells 5)
- NUP153 (nucleoporin 153)
- NUP62 (nucleoporin 62)
- NUP88 (nucleoporin 88)
- NUP98 (nucleoporin 98 and 96 precursor)
- TP53 (tumor protein p53)
